Organism: Mus musculus
Source: MSigDB 2026.2.Mm, Mammalian Phenotype Ontology

Members (74):
AA467197, Abcc10, Abcc4, Abl1, Aire, Alpl, Arid5b, Asl, Atcay, Atg5, Atm, Bcl11b, Bmi1, Cacnb4, Cacybp, Ccl21a, Ccr7, Cd247, Cdk6, Csf1, Ctsl, Cux1, Dclre1c, Dnajc11, Ets1,
Fads2, Fas, Foxn1, Foxp3, Gnas, Hivep2, Hr, Ikzf1, Il2rg, Itpkb, Jag2, Jak3, Lama2, Lrfn2, Lrrc8a, Lta, Ltbr, Map3k14, Ncaph2, Nckap1l, Nfkb2, Pax3, Pcsk5, Pip, Pole4,
Prkdc, Prss16, Rag2, Rassf5, Recql4, Relb, Rfx5, Rps27l, Rrm2b, Runx1, Ryr2, Sgpl1, Socs1, Tcf7, Ten1, Tespa1, Themis, Tnfsf11, Trex1, Ttc7, Twist2, Wwox, Zfp36, Zmpste24

Set: MP_ABNORMAL_THYMUS_LOBULE_MORPHOLOGY
any structural anomaly of the basic structural unit of the thymus
Exact source: MP:0002367
